# response to linoleic acid

Organism: Homo sapiens
Source: Gene Ontology annotations
Aspect: biological process
Evidence codes: IEA electronic annotation; ISS sequence or structural similarity

Any process that results in a change in state or activity of a cell or an organism (in terms of movement, secretion, enzyme production, gene expression, etc.) as a result of a linoleic acid stimulus.

Genes annotated directly (2):
- CD36 (CD36 molecule (CD36 blood group)): involved in, ISS; IEA
- HMGCS2 (3-hydroxy-3-methylglutaryl-CoA synthase 2): involved in, IEA

Identifier: GO:0070543
Synonyms: response to linoleate
Parent terms: is a response to fatty acid
